Gene set: regulation of macrophage cytokine production
Species: Homo sapiens
Database: Harmonizome dataset GO Biological Process Annotations
Description: Any process that modulates the rate, frequency or extent of macrophage cytokine production. Macrophage cytokine production is the appearance of a chemokine due to biosynthesis or secretion following a cellular stimulus, resulting in an increase in its intracellular or extracellular levels. (Gene Ontology, GO_0010935)
Link: http://amigo.geneontology.org/amigo/term/GO:0010935
Set type: biological process
Association: gene-biological process associations from curated gene annotations
Measurement: association by literature curation

Genes (12):
TGFB1, CD74, TGFB3, WNT5A, CD36, TGFB2, SEMA7A, GPRC5B, TLR4, TLR2, IRAK3, SPON2
